Organism: Bos taurus
Source: Gene Ontology annotations
Aspect: biological process
Evidence codes: IDA direct assay; ISS sequence or structural similarity

Genes annotated directly (3):
- PHACTR4 (phosphatase and actin regulator 4): involved in, ISS
- SOD1 (superoxide dismutase 1): involved in, IDA PMID:17324120
- CIB1 (calcium and integrin binding 1): involved in, ISS

Further genes annotated to more specific terms (41):
ABR ADCYAP1 ADIPOQ BCAR3 BMI1 CHTF8 CIMAP3 CREB3 DSTYK ESR1 ETAA1 FGF1 GUCA1A HMGA2 ITGB1BP1 LEP LMO4 MAP3K7 MRNIP MT3 PABPN1 PARK7 PLIN5 PPIA PRELID1
RACK1 RAP1A RAPGEF2 RCN3 RFC2 RFC3 RGP1 RGS10 RGS16 RHOA STIM1 STRADA TBC1D2 TBC1D7 TIGAR UBE2S

GO term: positive regulation of catalytic activity
Any process that activates or increases the activity of an enzyme.
Identifier: GO:0043085
Synonyms: positive regulation of enzyme activity; up regulation of enzyme activity; up-regulation of enzyme activity; upregulation of enzyme activity
Parent terms: is a positive regulation of molecular function; is a regulation of catalytic activity
Child terms with annotated genes: positive regulation of cyclase activity (2); positive regulation of kinase activity (19); positive regulation of hydrolase activity (14); positive regulation of lyase activity (2); positive regulation of oxidoreductase activity (2); positive regulation of ubiquitin-protein transferase activity (2); positive regulation of deacetylase activity (1); positive regulation of DNA-directed DNA polymerase activity (3); positive regulation of polynucleotide adenylyltransferase activity (1); positive regulation of glycogen (starch) synthase activity (1)
